precocious cell fusion
Caenorhabditis elegans, WormBase phenotype annotations

Two or more individual cells form a syncytium (a mass of cytoplasm containing several nuclei enclosed within a single plasma membrane) via the fusion of the plasma membranes at an earlier stage of development compared to comparable cells in control animals.

Identifier: WBPhenotype:0001433
Parent terms: is a cell fusion variant; is a precocious heterochronic variations
Child terms with annotated genes: precocious seam cell fusion (17)

Genes whose perturbation gives this phenotype (1):
- lin-41 (Protein lin-41): (allele) WBPaper00027716

Further genes annotated to more specific terms (16):
lin-12 skr-1 hbl-1 nhr-25 rbx-2 apl-1 kin-20 F47F6.11 cul-1 daf-12 lin-42 lin-29 nhr-23 let-7 dre-1 rbx-1
